PP2
Homo sapiens, Harmonizome dataset DGIdb Drug Targets 2026

Link: https://dgidb.org/results?searchType=drug&searchTerms=PP2
Set type: drug
Association: protein-drug associations by data aggregation and curation
Measurement: association by data aggregation

Genes (28):
- SIK2 (salt inducible kinase 2)
- MELK (maternal embryonic leucine zipper kinase)
- FYN (FYN proto-oncogene, Src family tyrosine kinase)
- TNK2 (tyrosine kinase non receptor 2)
- DAPK3 (death associated protein kinase 3)
- CSNK1A1 (casein kinase 1 alpha 1)
- PRKACA (protein kinase cAMP-activated catalytic subunit alpha)
- HCK (HCK proto-oncogene, Src family tyrosine kinase)
- SRC (SRC proto-oncogene, non-receptor tyrosine kinase)
- CDK8 (cyclin dependent kinase 8)
- SNCA (synuclein alpha)
- ACVR1 (activin A receptor type 1)
- LCK (LCK proto-oncogene, Src family tyrosine kinase)
- MAPK9 (mitogen-activated protein kinase 9)
- MAP2K2 (mitogen-activated protein kinase kinase 2)
- MAPK10 (mitogen-activated protein kinase 10)
- CLK4 (CDC like kinase 4)
- CDK5 (cyclin dependent kinase 5)
- MAPK8 (mitogen-activated protein kinase 8)
- MAP2K1 (mitogen-activated protein kinase kinase 1)
- PDGFRA (platelet derived growth factor receptor alpha)
- BTK (Bruton tyrosine kinase)
- ABL1 (ABL proto-oncogene 1, non-receptor tyrosine kinase)
- MAPK14 (mitogen-activated protein kinase 14)
- PDGFRB (platelet derived growth factor receptor beta)
- KDR (kinase insert domain receptor)
- CYP2C19 (cytochrome P450 family 2 subfamily C member 19)
- CYP1A2 (cytochrome P450 family 1 subfamily A member 2)
